Organism: Homo sapiens
Source: ChEA3 tissue library, heart
Content: genes co-expressed with the factor in samples of this tissue

Co-expressed genes (300):
RND2, KLRG2, NLRP7, GALNT3, TFAP2C, KCNK12, CFAP95, RPRM, RPL39L, FGF19, GDF3, EPCAM, PIMREG, MIS18A, CORO2A, TESMIN, TERF1, CNFN, RPS6P12, SELENOV, MAP7, FOXJ1, GNG4, PAK1, FOXH1,
SYT6, RUMY4, NSUN5, ECEL1P2, KDF1, SNRPD1, KRTCAP3, DRAXIN, ESRP2, EPHX3, UBE2S, AP1M2, FAXC, SBK1, RAD51, USP44, GID8, CRYBG2, LSM6, GPC4, SEPHS1, TMEM125, RASAL1, SNRPF, ZFP42,
PMAIP1, MTA3, TMEM92, GUCA1A, PKMYT1, FOXB1, CD24, KCNH8, FOXA3, XKR6, NSUN7, ARHGEF19, DPPA3, SOX2, SMIM24, JPT1, EPHA1, SELENOH, AGBL5, CABP7, CTBP2, DOC2A, LSM4, CENPW, CLDN7,
RASGEF1A, AJAP1, L1TD1, PHF21B, FOXI3, LEFTY1, F11R, FNDC11, TRMT112, SLC6A15, TMA16, SPINT2, FRAT2, VSIG10L, CBLC, KLK8, SOX21, GLDC, NODAL, FAM86C2P, RDM1, SUMO2, NMU, CCT4, CDCA8,
GPR160, TERT, PRSS16, DRC12, PSRC1, NKAIN4, SEMA6A, RPL31P11, STK24, CRIPTO3, NUFIP1, NSUN5P2, HNRNPF, COPG2, GABRQ, RP11-315D16.2, MAD2L2, RUMY1, ODAD3, RNASEH2A, HDAC2, CFDP1, FKBP1B, PKIB, TKT,
RPA3, SAE1, SPINT1, CENPH, ERP29, MFSD6L, PTMA, DENND1C, MEIOB, UTF1, RPL41, SET, FGFR4, RHOV, CLDN19, CARMIL2, ESRP1, RTP1, VRTN, CENPS-CORT, CRB3, LHFPL4, ZDHHC22, FAM222B, RCE1,
OTX2, CKMT1B, P2RX2, CCNB1, SC22CB-1E7.1, GULP1, TCF7L1, RPS14, ADGRG5, RPS2P7, RPL31, PABPC3, RPS6, NUDT10, RPL38, PRR35, DPPA2, HMGB3, PRKCG, GDAP1L1, RPS3, TTLL6, FBXO2, CDCA4, CNIH4,
C1orf35, PCDH8, EEF1B2P2, HMGB1P5, LARGE2, ZIC2, CRIPTO, RPL36, MRPL11, DCAF12L1, VSTM2B, KDM2B, RPS19, VASH2, PALM3, KIF5A, DLX3, UBE2C, PCDH11X, RPL36A, EME1, KCNQ2, SNRPG, POU5F1, NLRP2,
RAD9A, CRYGEP, GPC2, PFDN4, PHC1, FCHO1, SLC7A10, CLDN3, AUNIP, SALL2, SKA3, LSR, OVOL2, PIPOX, CNMD, GRB7, MATK, TCERG1L, GABRA3, CENPU, CBARP, TXNDC17, RPL35A, EXOSC8, SUPT3H,
CDCA5, TOMM22, TPD52, UBA52, GAL3ST1, APOC1, OCIAD2, TMEM200B, KIF2C, RPS27A, PIF1, ZNF296, C19orf33, TOP1MT, AC022182.2, HTR1D, FA2H, POLR1G, NGDN, ECEL1, NANOGP8, VPS72, RP11-240B13.2, KCNG3, RPS23,
CPNE9, TBCA, HSP90AB1, SPOUT1, ECE2, CLDN10, LSM2, SNRPA, ABT1, SALL3, JARID2, ETV4, SERPINB9, CLN8, CLDN6, ILDR1, RPL34, C2orf15, CMTM7, CYP2S1, RPL37, CKMT1A, HJURP, DMRTA1, SLC19A1,
METAP2, BCL11B, MED15P9, RIMS2, EXOSC3, NUDT1, LPAR2, NUDT11, CWC27, RP11-51O6.1, CALB1, CHEK2, FBL, ARID3A, BCAS4, PTRHD1, HNRNPA0, ATP12A, DMRTA2, SEM1, ZWILCH, NANOGP2, MYO19, KHSRP, ORAI1

Transcription factor: TP73 (tumor protein p73)
